# HNF4A (hepatocyte nuclear factor 4 alpha) (part 3 of 8)

Organism: Homo sapiens
Source: GTRD 20.06
Method: at least one ChIP-seq meta-cluster of the factor in the promoter, -1000 to +100 bp from the transcription start site

Bound genes, continued:
ENSG00000144785, ENSG00000145075, ENSG00000145391, ENSG00000145979, ENSG00000146147, ENSG00000146521, ENSG00000148362, ENSG00000149557, ENSG00000150526, ENSG00000151327, ENSG00000152926, ENSG00000154874, ENSG00000156273, ENSG00000158169, ENSG00000158747, ENSG00000159216, ENSG00000159239, ENSG00000162840, ENSG00000163156, ENSG00000163602, ENSG00000164053, ENSG00000164393, ENSG00000165121, ENSG00000166104, ENSG00000166272,
ENSG00000166848, ENSG00000167774, ENSG00000167807, ENSG00000168746, ENSG00000168852, ENSG00000169084, ENSG00000169093, ENSG00000169253, ENSG00000170089, ENSG00000170919, ENSG00000171570, ENSG00000171714, ENSG00000172014, ENSG00000172974, ENSG00000173366, ENSG00000174840, ENSG00000176124, ENSG00000176222, ENSG00000176510, ENSG00000176654, ENSG00000176700, ENSG00000176912, ENSG00000176933, ENSG00000176998, ENSG00000177337,
ENSG00000177418, ENSG00000177738, ENSG00000177855, ENSG00000178457, ENSG00000178636, ENSG00000178734, ENSG00000178882, ENSG00000179082, ENSG00000179101, ENSG00000179141, ENSG00000179362, ENSG00000180019, ENSG00000180071, ENSG00000180189, ENSG00000180385, ENSG00000181135, ENSG00000181222, ENSG00000181741, ENSG00000182057, ENSG00000182257, ENSG00000182621, ENSG00000182814, ENSG00000182912, ENSG00000183308, ENSG00000183514,
ENSG00000183674, ENSG00000183688, ENSG00000184012, ENSG00000184220, ENSG00000184414, ENSG00000185031, ENSG00000185168, ENSG00000186047, ENSG00000186184, ENSG00000186301, ENSG00000186369, ENSG00000186448, ENSG00000186676, ENSG00000186854, ENSG00000187481, ENSG00000187534, ENSG00000187988, ENSG00000188002, ENSG00000188185, ENSG00000188223, ENSG00000188280, ENSG00000188365, ENSG00000188459, ENSG00000188831, ENSG00000188850,
ENSG00000189348, ENSG00000196096, ENSG00000196295, ENSG00000196301, ENSG00000196605, ENSG00000196741, ENSG00000196826, ENSG00000196951, ENSG00000197099, ENSG00000197182, ENSG00000197445, ENSG00000197536, ENSG00000197670, ENSG00000197912, ENSG00000197943, ENSG00000198106, ENSG00000198211, ENSG00000198454, ENSG00000198788, ENSG00000198948, ENSG00000200084, ENSG00000201533, ENSG00000201882, ENSG00000202360, ENSG00000203321,
ENSG00000203397, ENSG00000203435, ENSG00000203441, ENSG00000203497, ENSG00000203546, ENSG00000203648, ENSG00000203709, ENSG00000203761, ENSG00000203804, ENSG00000203855, ENSG00000204055, ENSG00000204060, ENSG00000204110, ENSG00000204121, ENSG00000204422, ENSG00000204584, ENSG00000204685, ENSG00000204709, ENSG00000204860, ENSG00000204872, ENSG00000205360, ENSG00000205361, ENSG00000205414, ENSG00000205464, ENSG00000205534,
ENSG00000205622, ENSG00000205716, ENSG00000205794, ENSG00000206145, ENSG00000206417, ENSG00000206828, ENSG00000212127, ENSG00000212528, ENSG00000212978, ENSG00000213061, ENSG00000213073, ENSG00000213117, ENSG00000213160, ENSG00000213204, ENSG00000213228, ENSG00000213234, ENSG00000213247, ENSG00000213297, ENSG00000213310, ENSG00000213355, ENSG00000213376, ENSG00000213486, ENSG00000213561, ENSG00000213594, ENSG00000213786,
ENSG00000213888, ENSG00000213904, ENSG00000213926, ENSG00000213946, ENSG00000214106, ENSG00000214145, ENSG00000214189, ENSG00000214289, ENSG00000214298, ENSG00000214347, ENSG00000214369, ENSG00000214425, ENSG00000214433, ENSG00000214439, ENSG00000214546, ENSG00000214559, ENSG00000214646, ENSG00000214727, ENSG00000214759, ENSG00000214772, ENSG00000214796, ENSG00000214807, ENSG00000214826, ENSG00000214900, ENSG00000214999,
ENSG00000215067, ENSG00000215094, ENSG00000215110, ENSG00000215154, ENSG00000215156, ENSG00000215158, ENSG00000215237, ENSG00000215380, ENSG00000215409, ENSG00000215440, ENSG00000215447, ENSG00000215464, ENSG00000215467, ENSG00000215478, ENSG00000215483, ENSG00000215486, ENSG00000215790, ENSG00000215838, ENSG00000215878, ENSG00000216331, ENSG00000216360, ENSG00000216412, ENSG00000216519, ENSG00000216560, ENSG00000216621,
ENSG00000216624, ENSG00000216775, ENSG00000216966, ENSG00000217094, ENSG00000217159, ENSG00000217447, ENSG00000217585, ENSG00000217643, ENSG00000217776, ENSG00000217801, ENSG00000218173, ENSG00000218180, ENSG00000218198, ENSG00000218363, ENSG00000218586, ENSG00000218596, ENSG00000218617, ENSG00000218902, ENSG00000218976, ENSG00000219159, ENSG00000219222, ENSG00000219375, ENSG00000219391, ENSG00000219702, ENSG00000219784,
ENSG00000219993, ENSG00000220378, ENSG00000220412, ENSG00000220804, ENSG00000221571, ENSG00000221857, ENSG00000221990, ENSG00000222024, ENSG00000222604, ENSG00000223117, ENSG00000223349, ENSG00000223353, ENSG00000223396, ENSG00000223398, ENSG00000223401, ENSG00000223419, ENSG00000223452, ENSG00000223458, ENSG00000223473, ENSG00000223475, ENSG00000223478, ENSG00000223485, ENSG00000223503, ENSG00000223508, ENSG00000223546,
ENSG00000223620, ENSG00000223624, ENSG00000223635, ENSG00000223653, ENSG00000223716, ENSG00000223725, ENSG00000223734, ENSG00000223741, ENSG00000223745, ENSG00000223768, ENSG00000223774, ENSG00000223791, ENSG00000223797, ENSG00000223799, ENSG00000223813, ENSG00000223899, ENSG00000223908, ENSG00000223935, ENSG00000224001, ENSG00000224032, ENSG00000224043, ENSG00000224063, ENSG00000224078, ENSG00000224080, ENSG00000224086,
ENSG00000224092, ENSG00000224093, ENSG00000224121, ENSG00000224157, ENSG00000224167, ENSG00000224231, ENSG00000224277, ENSG00000224311, ENSG00000224321, ENSG00000224322, ENSG00000224358, ENSG00000224366, ENSG00000224367, ENSG00000224407, ENSG00000224418, ENSG00000224441, ENSG00000224467, ENSG00000224479, ENSG00000224486, ENSG00000224493, ENSG00000224505, ENSG00000224547, ENSG00000224579, ENSG00000224589, ENSG00000224607,
ENSG00000224614, ENSG00000224616, ENSG00000224632, ENSG00000224647, ENSG00000224680, ENSG00000224758, ENSG00000224769, ENSG00000224776, ENSG00000224786, ENSG00000224820, ENSG00000224888, ENSG00000224896, ENSG00000224897, ENSG00000224916, ENSG00000224933, ENSG00000224943, ENSG00000224968, ENSG00000224988, ENSG00000225026, ENSG00000225046, ENSG00000225076, ENSG00000225098, ENSG00000225122, ENSG00000225138, ENSG00000225142,
ENSG00000225173, ENSG00000225185, ENSG00000225193, ENSG00000225205, ENSG00000225216, ENSG00000225226, ENSG00000225234, ENSG00000225259, ENSG00000225264, ENSG00000225292, ENSG00000225297, ENSG00000225328, ENSG00000225329, ENSG00000225358, ENSG00000225365, ENSG00000225401, ENSG00000225407, ENSG00000225442, ENSG00000225446, ENSG00000225506, ENSG00000225511, ENSG00000225513, ENSG00000225521, ENSG00000225551, ENSG00000225613,
ENSG00000225640, ENSG00000225642, ENSG00000225650, ENSG00000225670, ENSG00000225673, ENSG00000225720, ENSG00000225727, ENSG00000225728, ENSG00000225741, ENSG00000225742, ENSG00000225760, ENSG00000225777, ENSG00000225806, ENSG00000225813, ENSG00000225851, ENSG00000225880, ENSG00000225914, ENSG00000225931, ENSG00000225940, ENSG00000225969, ENSG00000225975, ENSG00000225979, ENSG00000225981, ENSG00000226025, ENSG00000226041,
ENSG00000226133, ENSG00000226193, ENSG00000226200, ENSG00000226212, ENSG00000226213, ENSG00000226229, ENSG00000226239, ENSG00000226242, ENSG00000226243, ENSG00000226314, ENSG00000226330, ENSG00000226355, ENSG00000226386, ENSG00000226396, ENSG00000226419, ENSG00000226435, ENSG00000226445, ENSG00000226472, ENSG00000226521, ENSG00000226580, ENSG00000226644, ENSG00000226652, ENSG00000226659, ENSG00000226747, ENSG00000226756,
ENSG00000226767, ENSG00000226803, ENSG00000226819, ENSG00000226822, ENSG00000226853, ENSG00000226856, ENSG00000226864, ENSG00000226900, ENSG00000226912, ENSG00000226942, ENSG00000226944, ENSG00000226954, ENSG00000226987, ENSG00000226989, ENSG00000227002, ENSG00000227014, ENSG00000227028, ENSG00000227036, ENSG00000227038, ENSG00000227110, ENSG00000227120, ENSG00000227141, ENSG00000227177, ENSG00000227215, ENSG00000227233,
ENSG00000227236, ENSG00000227243, ENSG00000227245, ENSG00000227248, ENSG00000227262, ENSG00000227295, ENSG00000227307, ENSG00000227370, ENSG00000227383, ENSG00000227398, ENSG00000227406, ENSG00000227413, ENSG00000227482, ENSG00000227486, ENSG00000227492, ENSG00000227508, ENSG00000227540, ENSG00000227543, ENSG00000227573, ENSG00000227589, ENSG00000227615, ENSG00000227634, ENSG00000227671, ENSG00000227702, ENSG00000227708,
ENSG00000227722, ENSG00000227775, ENSG00000227790, ENSG00000227799, ENSG00000227835, ENSG00000227864, ENSG00000227910, ENSG00000227925, ENSG00000227946, ENSG00000227959, ENSG00000228015, ENSG00000228043, ENSG00000228044, ENSG00000228055, ENSG00000228056, ENSG00000228065, ENSG00000228144, ENSG00000228146, ENSG00000228173, ENSG00000228175, ENSG00000228201, ENSG00000228236, ENSG00000228242, ENSG00000228265, ENSG00000228274,
ENSG00000228288, ENSG00000228293, ENSG00000228322, ENSG00000228323, ENSG00000228327, ENSG00000228340, ENSG00000228350, ENSG00000228393, ENSG00000228432, ENSG00000228437, ENSG00000228445, ENSG00000228477, ENSG00000228481, ENSG00000228482, ENSG00000228485, ENSG00000228506, ENSG00000228507, ENSG00000228522, ENSG00000228525, ENSG00000228589, ENSG00000228616, ENSG00000228620, ENSG00000228624, ENSG00000228695, ENSG00000228700,
ENSG00000228703, ENSG00000228709, ENSG00000228737, ENSG00000228750, ENSG00000228782, ENSG00000228791, ENSG00000228801, ENSG00000228816, ENSG00000228823, ENSG00000228835, ENSG00000228839, ENSG00000228872, ENSG00000228903, ENSG00000228917, ENSG00000228933, ENSG00000228953, ENSG00000228956, ENSG00000229015, ENSG00000229017, ENSG00000229068, ENSG00000229122, ENSG00000229131, ENSG00000229143, ENSG00000229155, ENSG00000229167,
ENSG00000229186, ENSG00000229204, ENSG00000229276, ENSG00000229291, ENSG00000229299, ENSG00000229303, ENSG00000229334, ENSG00000229349, ENSG00000229365, ENSG00000229388, ENSG00000229400, ENSG00000229401, ENSG00000229421, ENSG00000229473, ENSG00000229498, ENSG00000229520, ENSG00000229539, ENSG00000229582, ENSG00000229593, ENSG00000229599, ENSG00000229609, ENSG00000229616, ENSG00000229666, ENSG00000229715, ENSG00000229766,
ENSG00000229782, ENSG00000229792, ENSG00000229862, ENSG00000229922, ENSG00000229931, ENSG00000229947, ENSG00000229970, ENSG00000229976, ENSG00000229989, ENSG00000230021, ENSG00000230046, ENSG00000230061, ENSG00000230067, ENSG00000230084, ENSG00000230091, ENSG00000230098, ENSG00000230104, ENSG00000230118, ENSG00000230121, ENSG00000230124, ENSG00000230137, ENSG00000230140, ENSG00000230142, ENSG00000230157, ENSG00000230184,
ENSG00000230185, ENSG00000230201, ENSG00000230212, ENSG00000230216, ENSG00000230258, ENSG00000230295, ENSG00000230310, ENSG00000230323, ENSG00000230331, ENSG00000230337, ENSG00000230338, ENSG00000230400, ENSG00000230428, ENSG00000230438, ENSG00000230457, ENSG00000230500, ENSG00000230501, ENSG00000230515, ENSG00000230521, ENSG00000230530, ENSG00000230555, ENSG00000230593, ENSG00000230641, ENSG00000230647, ENSG00000230658,
ENSG00000230690, ENSG00000230695, ENSG00000230710, ENSG00000230731, ENSG00000230832, ENSG00000230834, ENSG00000230866, ENSG00000230882, ENSG00000230910, ENSG00000230918, ENSG00000230952, ENSG00000230953, ENSG00000230955, ENSG00000230992, ENSG00000231017, ENSG00000231100, ENSG00000231113, ENSG00000231150, ENSG00000231154, ENSG00000231160, ENSG00000231170, ENSG00000231188, ENSG00000231196, ENSG00000231207, ENSG00000231210,
ENSG00000231231, ENSG00000231294, ENSG00000231304, ENSG00000231334, ENSG00000231424, ENSG00000231441, ENSG00000231445, ENSG00000231468, ENSG00000231529, ENSG00000231544, ENSG00000231550, ENSG00000231566, ENSG00000231569, ENSG00000231584, ENSG00000231622, ENSG00000231626, ENSG00000231703, ENSG00000231707, ENSG00000231711, ENSG00000231741, ENSG00000231747, ENSG00000231770, ENSG00000231793, ENSG00000231802, ENSG00000231822,
ENSG00000231840, ENSG00000231856, ENSG00000231881, ENSG00000231909, ENSG00000231916, ENSG00000231920, ENSG00000231926, ENSG00000231988, ENSG00000231991, ENSG00000232022, ENSG00000232046, ENSG00000232065, ENSG00000232090, ENSG00000232098, ENSG00000232104, ENSG00000232111, ENSG00000232117, ENSG00000232118, ENSG00000232202, ENSG00000232208, ENSG00000232265, ENSG00000232281, ENSG00000232298, ENSG00000232334, ENSG00000232352,
ENSG00000232354, ENSG00000232380, ENSG00000232412, ENSG00000232445, ENSG00000232489, ENSG00000232493, ENSG00000232504, ENSG00000232624, ENSG00000232630, ENSG00000232739, ENSG00000232756, ENSG00000232873, ENSG00000232874, ENSG00000232897, ENSG00000232903, ENSG00000232909, ENSG00000232912, ENSG00000232946, ENSG00000232983, ENSG00000233008, ENSG00000233038, ENSG00000233044, ENSG00000233058, ENSG00000233070, ENSG00000233098,
ENSG00000233124, ENSG00000233155, ENSG00000233183, ENSG00000233203, ENSG00000233225, ENSG00000233246, ENSG00000233255, ENSG00000233270, ENSG00000233352, ENSG00000233383, ENSG00000233396, ENSG00000233438, ENSG00000233483, ENSG00000233487, ENSG00000233492, ENSG00000233509, ENSG00000233529, ENSG00000233531, ENSG00000233547, ENSG00000233664, ENSG00000233672, ENSG00000233673, ENSG00000233713, ENSG00000233720, ENSG00000233723,
ENSG00000233730, ENSG00000233747, ENSG00000233780, ENSG00000233797, ENSG00000233806, ENSG00000233825, ENSG00000233850, ENSG00000233860, ENSG00000233871, ENSG00000233885, ENSG00000233902, ENSG00000233937, ENSG00000233975, ENSG00000233998, ENSG00000234076, ENSG00000234142, ENSG00000234233, ENSG00000234262, ENSG00000234272, ENSG00000234279, ENSG00000234336, ENSG00000234350, ENSG00000234460, ENSG00000234476, ENSG00000234494,
ENSG00000234509, ENSG00000234535, ENSG00000234624, ENSG00000234678, ENSG00000234688, ENSG00000234689, ENSG00000234690, ENSG00000234695, ENSG00000234721, ENSG00000234770, ENSG00000234775, ENSG00000234784, ENSG00000234800, ENSG00000234816, ENSG00000234863, ENSG00000234927, ENSG00000234928, ENSG00000234999, ENSG00000235009, ENSG00000235010, ENSG00000235015, ENSG00000235020, ENSG00000235021, ENSG00000235035, ENSG00000235042,
ENSG00000235044, ENSG00000235058, ENSG00000235083, ENSG00000235084, ENSG00000235090, ENSG00000235151, ENSG00000235159, ENSG00000235189, ENSG00000235200, ENSG00000235214, ENSG00000235237, ENSG00000235308, ENSG00000235338, ENSG00000235354, ENSG00000235371, ENSG00000235382, ENSG00000235410, ENSG00000235438, ENSG00000235494, ENSG00000235497, ENSG00000235501, ENSG00000235549, ENSG00000235563, ENSG00000235606, ENSG00000235629,
ENSG00000235645, ENSG00000235663, ENSG00000235681, ENSG00000235685, ENSG00000235689, ENSG00000235717, ENSG00000235790, ENSG00000235811, ENSG00000235822, ENSG00000235833, ENSG00000235910, ENSG00000235911, ENSG00000235944, ENSG00000235945, ENSG00000235959, ENSG00000236008, ENSG00000236017, ENSG00000236021, ENSG00000236030, ENSG00000236035, ENSG00000236053, ENSG00000236054, ENSG00000236086, ENSG00000236136, ENSG00000236153,
ENSG00000236164, ENSG00000236168, ENSG00000236200, ENSG00000236255, ENSG00000236269, ENSG00000236292, ENSG00000236307, ENSG00000236318, ENSG00000236323, ENSG00000236333, ENSG00000236341, ENSG00000236347, ENSG00000236352, ENSG00000236405, ENSG00000236420, ENSG00000236445, ENSG00000236473, ENSG00000236514, ENSG00000236519, ENSG00000236527, ENSG00000236533, ENSG00000236535, ENSG00000236542, ENSG00000236555, ENSG00000236591,
ENSG00000236603, ENSG00000236617, ENSG00000236643, ENSG00000236681, ENSG00000236712, ENSG00000236751, ENSG00000236763, ENSG00000236790, ENSG00000236807, ENSG00000236816, ENSG00000236848, ENSG00000236869, ENSG00000236894, ENSG00000236928, ENSG00000236940, ENSG00000236942, ENSG00000236957, ENSG00000236972, ENSG00000237004, ENSG00000237021, ENSG00000237027, ENSG00000237054, ENSG00000237073, ENSG00000237074, ENSG00000237126,
ENSG00000237137, ENSG00000237166, ENSG00000237193, ENSG00000237268, ENSG00000237276, ENSG00000237298, ENSG00000237301, ENSG00000237352, ENSG00000237361, ENSG00000237380, ENSG00000237418, ENSG00000237436, ENSG00000237453, ENSG00000237490, ENSG00000237493, ENSG00000237494, ENSG00000237525, ENSG00000237601, ENSG00000237617, ENSG00000237643, ENSG00000237655, ENSG00000237662, ENSG00000237705, ENSG00000237719, ENSG00000237747,
ENSG00000237753, ENSG00000237757, ENSG00000237775, ENSG00000237786, ENSG00000237797, ENSG00000237799, ENSG00000237831, ENSG00000237854, ENSG00000237879, ENSG00000237888, ENSG00000237938, ENSG00000237939, ENSG00000237945, ENSG00000237978, ENSG00000237980, ENSG00000237987, ENSG00000238018, ENSG00000238045, ENSG00000238055, ENSG00000238058, ENSG00000238123, ENSG00000238132, ENSG00000238139, ENSG00000238141, ENSG00000238164,
ENSG00000238166, ENSG00000238173, ENSG00000238221, ENSG00000238246, ENSG00000238266, ENSG00000238268, ENSG00000238279, ENSG00000238287, ENSG00000238290, ENSG00000238755, ENSG00000238837, ENSG00000239238, ENSG00000239265, ENSG00000239443, ENSG00000239523, ENSG00000239569, ENSG00000239828, ENSG00000239881, ENSG00000239899, ENSG00000239911, ENSG00000239926, ENSG00000239941, ENSG00000239944, ENSG00000239969, ENSG00000239985,
ENSG00000240006, ENSG00000240050, ENSG00000240063, ENSG00000240216, ENSG00000240338, ENSG00000240429, ENSG00000240790, ENSG00000240875, ENSG00000240935, ENSG00000240992, ENSG00000241143, ENSG00000241146, ENSG00000241383, ENSG00000241456, ENSG00000241529, ENSG00000241539, ENSG00000241622, ENSG00000241690, ENSG00000241907, ENSG00000241990, ENSG00000242073, ENSG00000242136, ENSG00000242154, ENSG00000242195, ENSG00000242242,
ENSG00000242244, ENSG00000242262, ENSG00000242314, ENSG00000242337, ENSG00000242387, ENSG00000242440, ENSG00000242444, ENSG00000242507, ENSG00000242598, ENSG00000242703, ENSG00000242797, ENSG00000242849, ENSG00000243024, ENSG00000243044, ENSG00000243193, ENSG00000243243, ENSG00000243280, ENSG00000243300, ENSG00000243479, ENSG00000243491, ENSG00000243531, ENSG00000243583, ENSG00000243593, ENSG00000243696, ENSG00000243766,
ENSG00000243802, ENSG00000243832, ENSG00000243995, ENSG00000244036, ENSG00000244153, ENSG00000244167, ENSG00000244239, ENSG00000244255, ENSG00000244265, ENSG00000244301, ENSG00000244310, ENSG00000244480, ENSG00000244513, ENSG00000244541, ENSG00000244560, ENSG00000244573, ENSG00000244619, ENSG00000244627, ENSG00000244649, ENSG00000244676, ENSG00000244879, ENSG00000245059, ENSG00000245112, ENSG00000245156, ENSG00000245281,
ENSG00000245322, ENSG00000245330, ENSG00000245468, ENSG00000245526, ENSG00000245552, ENSG00000245694, ENSG00000245750, ENSG00000245768, ENSG00000245904, ENSG00000245910, ENSG00000245958, ENSG00000246250, ENSG00000246263, ENSG00000246334, ENSG00000246560, ENSG00000246575, ENSG00000246877, ENSG00000246889, ENSG00000246982, ENSG00000247199, ENSG00000247317, ENSG00000247324, ENSG00000247570, ENSG00000247699, ENSG00000247735,
ENSG00000247844, ENSG00000248015, ENSG00000248019, ENSG00000248050, ENSG00000248092, ENSG00000248101, ENSG00000248114, ENSG00000248121, ENSG00000248128, ENSG00000248138, ENSG00000248161, ENSG00000248227, ENSG00000248235, ENSG00000248275, ENSG00000248278, ENSG00000248286, ENSG00000248406, ENSG00000248456, ENSG00000248461, ENSG00000248475, ENSG00000248480, ENSG00000248503, ENSG00000248515, ENSG00000248538, ENSG00000248587,
ENSG00000248668, ENSG00000248693, ENSG00000248705, ENSG00000248717, ENSG00000248740, ENSG00000248821, ENSG00000248840, ENSG00000248846, ENSG00000248925, ENSG00000248926, ENSG00000248942, ENSG00000248949, ENSG00000248993, ENSG00000248996, ENSG00000249006, ENSG00000249069, ENSG00000249085, ENSG00000249096, ENSG00000249112, ENSG00000249141, ENSG00000249175, ENSG00000249209, ENSG00000249216, ENSG00000249226, ENSG00000249240,
ENSG00000249257, ENSG00000249262, ENSG00000249330, ENSG00000249333, ENSG00000249345, ENSG00000249357, ENSG00000249363, ENSG00000249372, ENSG00000249378, ENSG00000249407, ENSG00000249421, ENSG00000249494, ENSG00000249519, ENSG00000249540, ENSG00000249572, ENSG00000249590, ENSG00000249599, ENSG00000249600, ENSG00000249650, ENSG00000249673, ENSG00000249679, ENSG00000249738, ENSG00000249740, ENSG00000249743, ENSG00000249746,
ENSG00000249755, ENSG00000249773, ENSG00000249776, ENSG00000249786, ENSG00000249798, ENSG00000249806, ENSG00000249819, ENSG00000249846, ENSG00000249898, ENSG00000249967, ENSG00000249996, ENSG00000250061, ENSG00000250103, ENSG00000250115, ENSG00000250159, ENSG00000250222, ENSG00000250244, ENSG00000250247, ENSG00000250256, ENSG00000250264, ENSG00000250282, ENSG00000250299, ENSG00000250309, ENSG00000250339, ENSG00000250349,
ENSG00000250357, ENSG00000250362, ENSG00000250400, ENSG00000250432, ENSG00000250496, ENSG00000250508, ENSG00000250519, ENSG00000250522, ENSG00000250600, ENSG00000250622, ENSG00000250634, ENSG00000250644, ENSG00000250654, ENSG00000250666, ENSG00000250678, ENSG00000250711, ENSG00000250762, ENSG00000250767, ENSG00000250770, ENSG00000250771, ENSG00000250815, ENSG00000250891, ENSG00000250900, ENSG00000250910, ENSG00000250913,
ENSG00000250914, ENSG00000250929, ENSG00000250938, ENSG00000250968, ENSG00000250979, ENSG00000251003, ENSG00000251079, ENSG00000251118, ENSG00000251131, ENSG00000251151, ENSG00000251161, ENSG00000251164, ENSG00000251184, ENSG00000251203, ENSG00000251279, ENSG00000251298, ENSG00000251301, ENSG00000251396, ENSG00000251405, ENSG00000251445, ENSG00000251455, ENSG00000251461, ENSG00000251508, ENSG00000251516, ENSG00000251518,
ENSG00000251526, ENSG00000251535, ENSG00000251537, ENSG00000251550, ENSG00000251569, ENSG00000251572, ENSG00000251604, ENSG00000251675, ENSG00000251680, ENSG00000251682, ENSG00000251685, ENSG00000251967, ENSG00000252139, ENSG00000252192, ENSG00000252200, ENSG00000252211, ENSG00000252409, ENSG00000252719, ENSG00000252787, ENSG00000252989, ENSG00000253047, ENSG00000253072, ENSG00000253102, ENSG00000253111, ENSG00000253125,
ENSG00000253126, ENSG00000253172, ENSG00000253196, ENSG00000253213, ENSG00000253227, ENSG00000253242, ENSG00000253257, ENSG00000253320, ENSG00000253330, ENSG00000253379, ENSG00000253390, ENSG00000253395, ENSG00000253410, ENSG00000253428, ENSG00000253445, ENSG00000253455, ENSG00000253535, ENSG00000253549, ENSG00000253552, ENSG00000253582, ENSG00000253603, ENSG00000253615, ENSG00000253618, ENSG00000253666, ENSG00000253669,
ENSG00000253695, ENSG00000253720, ENSG00000253760, ENSG00000253771, ENSG00000253772, ENSG00000253778, ENSG00000253819, ENSG00000253822, ENSG00000253832, ENSG00000253852, ENSG00000253865, ENSG00000253882, ENSG00000253887, ENSG00000253893, ENSG00000253894, ENSG00000253917, ENSG00000253924, ENSG00000253959, ENSG00000253971, ENSG00000253978, ENSG00000253981, ENSG00000254010, ENSG00000254054, ENSG00000254067, ENSG00000254099,
ENSG00000254120, ENSG00000254197, ENSG00000254233, ENSG00000254271, ENSG00000254275, ENSG00000254286, ENSG00000254333, ENSG00000254336, ENSG00000254344, ENSG00000254363, ENSG00000254367, ENSG00000254427, ENSG00000254454, ENSG00000254455, ENSG00000254483, ENSG00000254502, ENSG00000254522, ENSG00000254537, ENSG00000254554, ENSG00000254607, ENSG00000254610, ENSG00000254621, ENSG00000254635, ENSG00000254638, ENSG00000254670,
ENSG00000254678, ENSG00000254680, ENSG00000254687, ENSG00000254692, ENSG00000254699, ENSG00000254706, ENSG00000254732, ENSG00000254762, ENSG00000254779, ENSG00000254780, ENSG00000254786, ENSG00000254791, ENSG00000254842, ENSG00000254851, ENSG00000254853, ENSG00000254854, ENSG00000254860, ENSG00000254892, ENSG00000254929, ENSG00000254973, ENSG00000255007, ENSG00000255014, ENSG00000255045, ENSG00000255054, ENSG00000255073,
ENSG00000255085, ENSG00000255093, ENSG00000255104, ENSG00000255121, ENSG00000255136, ENSG00000255139, ENSG00000255144, ENSG00000255145, ENSG00000255159, ENSG00000255182, ENSG00000255198, ENSG00000255234, ENSG00000255236, ENSG00000255254, ENSG00000255267, ENSG00000255270, ENSG00000255286, ENSG00000255292, ENSG00000255308, ENSG00000255338, ENSG00000255339, ENSG00000255400, ENSG00000255401, ENSG00000255432, ENSG00000255439,
ENSG00000255445, ENSG00000255507, ENSG00000255508, ENSG00000255513, ENSG00000255517, ENSG00000255519, ENSG00000255533, ENSG00000255547, ENSG00000255552, ENSG00000255568, ENSG00000255585, ENSG00000255606, ENSG00000255627, ENSG00000255663, ENSG00000255730, ENSG00000255763, ENSG00000255790, ENSG00000255823, ENSG00000255835, ENSG00000255872, ENSG00000255892, ENSG00000255921, ENSG00000255949, ENSG00000255951, ENSG00000255958,
ENSG00000255966, ENSG00000255968, ENSG00000255992, ENSG00000256007, ENSG00000256028, ENSG00000256030, ENSG00000256035, ENSG00000256073, ENSG00000256098, ENSG00000256100, ENSG00000256128, ENSG00000256148, ENSG00000256151, ENSG00000256155, ENSG00000256159, ENSG00000256164, ENSG00000256206, ENSG00000256276, ENSG00000256350, ENSG00000256372, ENSG00000256377, ENSG00000256407, ENSG00000256464, ENSG00000256500, ENSG00000256514,
ENSG00000256566, ENSG00000256591, ENSG00000256594, ENSG00000256632, ENSG00000256643, ENSG00000256646, ENSG00000256721, ENSG00000256810, ENSG00000256825, ENSG00000256826, ENSG00000256827, ENSG00000256837, ENSG00000256861, ENSG00000256906, ENSG00000256925, ENSG00000256943, ENSG00000256950, ENSG00000256966, ENSG00000256969, ENSG00000256982, ENSG00000256987, ENSG00000257052, ENSG00000257097, ENSG00000257114, ENSG00000257129,
ENSG00000257135, ENSG00000257137, ENSG00000257139, ENSG00000257146, ENSG00000257155, ENSG00000257221, ENSG00000257252, ENSG00000257287, ENSG00000257289, ENSG00000257303, ENSG00000257327, ENSG00000257341, ENSG00000257355, ENSG00000257359, ENSG00000257379, ENSG00000257433, ENSG00000257488, ENSG00000257489, ENSG00000257512, ENSG00000257531, ENSG00000257622, ENSG00000257649, ENSG00000257680, ENSG00000257718, ENSG00000257725,
ENSG00000257767, ENSG00000257800, ENSG00000257808, ENSG00000257818, ENSG00000257830, ENSG00000257839, ENSG00000257878, ENSG00000257883, ENSG00000257921, ENSG00000257953, ENSG00000257989, ENSG00000258017, ENSG00000258026, ENSG00000258072, ENSG00000258077, ENSG00000258082, ENSG00000258086, ENSG00000258101, ENSG00000258114, ENSG00000258117, ENSG00000258130, ENSG00000258175, ENSG00000258179, ENSG00000258186, ENSG00000258224,
ENSG00000258230, ENSG00000258244, ENSG00000258253, ENSG00000258256, ENSG00000258285, ENSG00000258311, ENSG00000258325, ENSG00000258332, ENSG00000258352, ENSG00000258376, ENSG00000258384, ENSG00000258402, ENSG00000258404, ENSG00000258446, ENSG00000258457, ENSG00000258465, ENSG00000258469, ENSG00000258474, ENSG00000258503, ENSG00000258504, ENSG00000258527, ENSG00000258529, ENSG00000258539, ENSG00000258568, ENSG00000258591,
ENSG00000258595, ENSG00000258620, ENSG00000258623, ENSG00000258633, ENSG00000258636, ENSG00000258653, ENSG00000258655, ENSG00000258657, ENSG00000258658, ENSG00000258665, ENSG00000258666, ENSG00000258674, ENSG00000258675, ENSG00000258679, ENSG00000258689, ENSG00000258691, ENSG00000258704, ENSG00000258728, ENSG00000258740, ENSG00000258752, ENSG00000258754, ENSG00000258769, ENSG00000258777, ENSG00000258785, ENSG00000258790
